Organism: Candida dubliniensis CD36
Source: Gene Ontology annotations
Aspect: molecular function
Evidence codes: IEA electronic annotation

Genes annotated directly (1):
- GCN5: enables, IEA

GO term: histone H3K9 acetyltransferase activity
Catalysis of the reaction: acetyl-CoA + histone H3 L-lysine (position 9) = CoA + histone H3 N6-acetyl-L-lysine (position 9).
Identifier: GO:0043992
Synonyms: histone acetylase activity (H3-K9 specific); histone acetyltransferase activity (H3-K9 specific); histone H3-K9 acetyltransferase activity; histone lysine N-acetyltransferase activity (H3-K9 specific)
Parent terms: is a histone H3 acetyltransferase activity
